# larval ostial pore

Organism: Drosophila melanogaster
Source: FlyBase phenotype annotations (phenotypic class, or the anatomical structure affected)

Opening in the side of the embryonic/larval heart that permits hemolymph to enter the heart for circulation.

Genes whose perturbation gives this phenotype (5):
- mid (midline): mid<1> PMID:15922573
- svp (seven up): svp<1> PMID:26983369; svp<unspecified> PMID:12223408
- Wnt4 (Wnt oncogene analog 4): Wnt4<EMS23> PMID:26994311
- abd-A (abdominal A): abd-A<MX1> PMID:26983369; abd-A<m4> PMID:12223408
- wg (wingless): wg<l-12> (embryonic stage) PMID:26983369

Identifier: FBbt:00001677
Parent terms: is a ostial pore; part of larval ostium
